# septum digestion after cytokinesis

Organism: Pseudomonas aeruginosa PAO1
Source: Gene Ontology annotations
Aspect: biological process
Evidence codes: IBA biological aspect of ancestor

The process of physically separating the septal cell wall material by enzymatic digestion, that occurs after daughter cells are separated by cytokinesis.

Genes annotated directly (1):
- PA5133 (hypothetical protein): involved in, IBA

Identifier: GO:0000920
Synonyms: cell separation following cytokinesis
Parent terms: is a cellular process; part of cell division
